Gene list: Protein kinase domain
Species: Homo sapiens
Database: Harmonizome dataset InterPro Predicted Protein Domain Annotations
Link: https://www.ebi.ac.uk/interpro/entry/IPR000719
Set type: protein domain
Association: protein-protein domain associations by sequence similarity to domain signatures
Measurement: association by computational motif search

Genes (476):
AAK1 ABL1 ABL2 ACVR1 ACVR1B ACVR1C ACVR2A ACVR2B ACVRL1 AKT1 AKT2 AKT3 ALK AMHR2 ANKK1 ARAF AURKA AURKB AURKC AXL BLK BMP2K BMPR1A BMPR1B BMPR2
BMX BRAF BRSK1 BRSK2 BTK BUB1 BUB1B C8orf44-SGK3 CAMK1 CAMK1D CAMK1G CAMK2A CAMK2B CAMK2D CAMK2G CAMK4 CAMKK1 CAMKK2 CAMKV CASK CDC42BPA CDC42BPB CDC42BPG CDC7 CDK1
CDK10 CDK11A CDK11B CDK12 CDK13 CDK14 CDK15 CDK16 CDK17 CDK18 CDK19 CDK2 CDK20 CDK3 CDK4 CDK5 CDK6 CDK7 CDK8 CDK9 CDKL1 CDKL2 CDKL3 CDKL4 CDKL5
CHEK1 CHEK2 CHUK CILK1 CIT CLK1 CLK2 CLK3 CLK4 CSF1R CSK CSNK1A1 CSNK1A1L CSNK1D CSNK1G1 CSNK1G2 CSNK1G3 CSNK2A1 CSNK2A2 CSNK2A3 DAPK1 DAPK2 DAPK3 DCLK1 DCLK2
DCLK3 DDR1 DDR2 DMPK DSTYK DYRK1A DYRK1B DYRK2 DYRK3 DYRK4 EGFR EIF2AK1 EIF2AK2 EIF2AK3 EIF2AK4 EPHA1 EPHA10 EPHA2 EPHA3 EPHA4 EPHA5 EPHA6 EPHA7 EPHA8 EPHB1
EPHB2 EPHB3 EPHB4 EPHB6 ERBB2 ERBB3 ERBB4 ERN1 ERN2 FER FES FGFR1 FGFR2 FGFR3 FGFR4 FGR FLT1 FLT3 FLT4 FPGT-TNNI3K FRK FYN GAK GRK1 GRK2
GRK3 GRK4 GRK5 GRK6 GRK7 GSK3A GSK3B GUCY2C GUCY2D GUCY2F HASPIN HCK HIPK1 HIPK2 HIPK3 HIPK4 HUNK IGF1R IKBKB IKBKE ILK INSR INSRR IRAK1 IRAK2
IRAK3 IRAK4 ITK JAK1 JAK2 JAK3 KALRN KDR KIT KSR1 KSR2 LATS1 LATS2 LCK LIMK1 LIMK2 LMTK1 LMTK2 LMTK3 LOC102724428 LRRK1 LRRK2 LTK LYN MAK
MAP2K1 MAP2K2 MAP2K3 MAP2K4 MAP2K5 MAP2K6 MAP2K7 MAP3K1 MAP3K10 MAP3K11 MAP3K12 MAP3K13 MAP3K14 MAP3K15 MAP3K19 MAP3K2 MAP3K20 MAP3K21 MAP3K3 MAP3K4 MAP3K5 MAP3K6 MAP3K7 MAP3K8 MAP3K9
MAP4K1 MAP4K2 MAP4K3 MAP4K4 MAP4K5 MAPK1 MAPK10 MAPK11 MAPK12 MAPK13 MAPK14 MAPK15 MAPK3 MAPK4 MAPK6 MAPK7 MAPK8 MAPK9 MAPKAPK2 MAPKAPK3 MAPKAPK5 MARK1 MARK2 MARK3 MARK4
MAST1 MAST2 MAST3 MAST4 MASTL MATK MELK MERTK MET MINK1 MKNK1 MKNK2 MLKL MOK MOS MST1R MUSK MYLK MYLK2 MYLK3 MYLK4 MYO3A MYO3B NEK1 NEK10
NEK11 NEK2 NEK3 NEK4 NEK5 NEK6 NEK7 NEK8 NEK9 NIM1K NLK NPR1 NPR2 NRBP1 NRBP2 NRK NTRK1 NTRK2 NTRK3 NUAK1 NUAK2 OBSCN OXSR1 PAK1 PAK2
PAK3 PAK4 PAK5 PAK6 PASK PBK PDGFRA PDGFRB PDIK1L PDPK1 PEAK1 PHKG1 PHKG2 PIK3R4 PIM1 PIM2 PIM3 PINK1 PKDCC PKMYT1 PKN1 PKN2 PKN3 PLK1 PLK2
PLK3 PLK4 PLK5 PNCK POMK PRAG1 PRKAA1 PRKAA2 PRKACA PRKACB PRKACG PRKCA PRKCB PRKCD PRKCE PRKCG PRKCH PRKCI PRKCQ PRKCZ PRKD1 PRKD2 PRKD3 PRKG1 PRKG2
PRKX PRP4K PSKH1 PSKH2 PTK2 PTK2B PTK6 PTK7 PXK RAF1 RET RIPK1 RIPK2 RIPK3 RNASEL ROCK1 ROCK2 ROR1 ROR2 ROS1 RPS6KA1 RPS6KA2 RPS6KA3 RPS6KA4 RPS6KA5
RPS6KA6 RPS6KB1 RPS6KB2 RPS6KC1 RPS6KL1 RYK SBK1 SBK2 SBK3 SCYL1 SCYL2 SCYL3 SGK1 SGK2 SIK2 SIK3 SLK SNRK SPEG SRC SRMS SRPK1 SRPK2 SRPK3 STK10
STK11 STK16 STK17A STK17B STK24 STK25 STK26 STK3 STK31 STK32A STK32B STK32C STK33 STK35 STK36 STK38 STK38L STK39 STK4 STK40 STKLD1 STRADA STRADB STYK1 SYK
TAOK1 TAOK2 TAOK3 TBCK TBK1 TEC TEK TESK1 TESK2 TEX14 TGFBR1 TGFBR2 TIE1 TLK1 TLK2 TNIK TNK1 TNK2 TP53RK TRIB1 TRIB2 TRIB3 TRIO TSSK1B TSSK2
TSSK3 TSSK4 TSSK6 TTBK1 TTBK2 TTK TTN TXK TYK2 TYRO3 UHMK1 ULK1 ULK2 ULK3 ULK4 VRK1 VRK2 VRK3 WEE1 WEE2 WNK1 WNK2 WNK3 WNK4 YES1
ZAP70
